Relations of Homo sapiens FGF10 in curated interaction databases, through Pathway Commons

FGF10 interacts with FBXO7 (BioGRID) [PMID 27503909]; FGFBP1 (BIND) [PMID 15806171]; FGFR1 (BioGRID) [PMID 18199118]; FGFR2 (BIND/IntAct/DIP/BioGRID) [PMID 9582367, 10339576, 12591959, 18199118, 25241761]; H1-1 (IntAct/BioGRID) [PMID 26186194, 28514442, 33961781]; HBD (BioGRID) [PMID 26186194]; ITIH2 (IntAct/BioGRID) [PMID 26186194, 28514442, 33961781]; MANF (IntAct/BioGRID) [PMID 30021884]; POMC (HPRD) [PMID 12591959]; RAMP1 (BioGRID) [PMID 11847213]; RPL26L1 (IntAct/BioGRID) [PMID 26186194, 28514442, 33961781]; SIRT1 (IntAct/BioGRID) [PMID 26186194, 28514442, 33961781]; SREK1IP1 (IntAct/BioGRID) [PMID 32296183]; THAP1 (IntAct/BioGRID) [PMID 32296183]; TP53 (BioGRID) [PMID 32807901].